# adult prostate

Organism: Homo sapiens
Source: Enrichr library Tissue Protein Expression from Human Proteome Map
Set type: proteins with high abundance in a cell line or tissue by mass spectrometry
Resource: http://www.humanproteomemap.org/index.php

Genes (301):
ACOT11 ACSM3 ADAMTS1 ADAMTS4 ADH4 AIFM2 AMIGO2 AMZ1 ANKRD18A ARHGAP39 ARL6 ARLN ARVCF ARX ATP9B AXL B3GNT1 B3GNT8 BAIAP2L1 BBS1 BBS7 BCL2L2 BCO2 BOK BPIFA1
BRMS1L C16orf46 C1QTNF2 C1QTNF5 CA14 CA4 CACNB2 CADM2 CALB1 CASKIN2 CCDC122 CCDC85C CCDC9B CCNF CD200R1 CDC42EP1 CDH17 CDH19 CDH2 CDH3 CDY1 CDY1B CEACAM6 CENPL CFAP53
CHAF1A CHIT1 CHN1 CHRDL1 CHST14 CLCA1 CLCA2 CLEC14A CLEC3A CLSTN1 COBL COL17A1 COL8A1 CPA1 CPA6 CPZ CRISP1 CRLF1 CSGALNACT1 CST1 CST2 CTF1 CTNNAL1 CTTNBP2NL CXCL13
CYP1B1 CYP4X1 CYP51A1 CYP7B1 DACT2 DDR1 DEFA5 DENND6A DEPTOR DHRS11 DNTT DPEP1 DRD4 DYNAP DZANK1 EEF2K EGFL6 EMCN ENTPD3 EPCAM EPM2A FAM174B FAM3D FARP2 FGF2
FHL5 FOLR3 FURIN FUT3 FUT5 FUT6 FXYD3 FXYD6 GAL GAL3ST3 GAS1 GGT7 GNG4 GPR4 GPX5 GREM2 GRTP1 HECTD2 HEPH HIGD1C HUNK ICA1 ICA1L IFT122 IFT38
IFT81 IGSF1 IQCN IRS1 ITFG1 ITGA9 ITGB1BP2 KCNF1 KCNJ12 KCNJ18 KCNJ2 KCNJ4 KIRREL1 KLHL21 KLHL42 KLHL5 KLK1 KLK11 KMT5C KRTCAP3 LACC1 LCN1 LEPR LOC100134256 LOC100288336
LRRC49 LRRC63 LYRM9 MBLAC1 MDK MEIOB MEIS2 MGARP MMP14 MMP23B MMP7 MPC1L MPZL2 MSLN MSR1 MTMR11 MXRA5 MYOC MYOZ1 NAALADL1 NDOR1 NDP NEBL NECTIN1 NEO1
NGFR NKX3-1 NLGN3 NOAZFP NR2F1 NR2F2 NR2F6 NRBP2 NRIP2 NT5C3B NT5DC2 NTN4 NUDT12 NUDT14 NXF2 NXF2B NXPH2 NXPH3 OR13C4 PALMD PAM PARM1 PATE4 PAX3 PCDHA3
PCDHA4 PCDHGA4 PCP4L1 PDE11A PDE1C PEAK1 PEMT PEX11A PHLPP1 PICK1 PID1 PLAT PLCD4 PLK1 PLK3 PLN PNMA1 PODNL1 PODXL POM121L12 PPM1H PPP1R3G QPCT RALGPS1 RBP2
REG3A RHPN2 ROBO1 ROR2 RUSC2 RYR2 S100A2 SACK1F SCUBE2 SDK1 SEMA3C SENP8 SERINC5 SERPINI1 SESTD1 SETD6 SGCZ SGO2 SLC14A1 SLC20A2 SLC2A10 SLC39A10 SLC44A4 SLC45A3 SLC5A1
SLPI SNX33 SNX7 SPAG1 SPDEF SPINK2 SSPN STEAP1 STEAP2 STIMATE-MUSTN1 STX19 SULT2B1 SYDE1 SYP TAF1C TANC1 TCEAL1 THAP4 THSD4 TJP3 TLCD3A TM4SF1 TMCO5A TMEM132D TMEM141
TMEM187 TMEM47 TMEM51 TNFSF10 TP53INP2 TP73 TRIM23 TRIM35 TRIM73 TRIM74 TSPAN1 TSPAN6 TSPYL5 TTC24 TTC39A TWIST2 UBE3D UBTD2 UNC13B VSIG2 WNT2B XKR7 ZCCHC14 ZDHHC13 ZG16B
ZNF705EP
